# MYCL (MYCL proto-oncogene, bHLH transcription factor)

Organism: Homo sapiens
Source: ChEA3 tissue library, muscle
Content: genes co-expressed with the factor in samples of this tissue

Co-expressed genes (300):
CDK5R1 RP1-302G2.5 LDLRAD3 ELAVL2 DBH CHRNA1 PURB CDH15 MICAL1 CD82 GPR153 LSP1 ANKRD10 DLL1 GALNT7 AQP3 HHAT CHIT1 AGPAT5 CH507-42P11.8 SARDH PRKX DMBT1 NES CORO7
JAM3 IGFBPL1 TMEM169 RASSF4 FLVCR2 MRAS ADAM17 CEACAM16 ADORA1 ZNF668 KRT80 UTS2R GUCY2D ARHGEF2 HTRA1 SHF RP11-70K10.2 MTSS2 RUNX2 PCDHB8 KCNH1 FMNL1 HEYL MEGF10 FADS3
ANXA6 IFFO1 CTD-2195M15.1 SYT8 AC009237.17 AC009238.7 C6orf15 PROSER2 RTL10 MUSK CCNG2 PDLIM4 RP11-775A1.2 KIF13B MYBPH NNMT OR7C1 PLIN3 HES6 COL11A1 CCNY LZTS1 SOX8 COL25A1 PPP1R14B
MAT2A MYMK JPT1 SMIM3 RAP1GDS1 GPSM2 OLFML2B TLX2 MAPK15 MAP3K5 DUSP4 AC006130.4 TTC24 GSR F13A1 KIF5B ASH2LP1 DCLK1 CASP3 IFITM10 PON2 PCDHB7 SIK1 SEMA4C NCAM1
CCDC54 TMEM86A SHD DOK3 FMN1 RP11-481L19.2 CH507-9B2.2 ST8SIA2 NCBP2 AC010878.3 HOXB7 UCK2 TRAF4 TSPY12P DNAJB4 MMP11 MYOG KLF5 MFSD2A PPM1F NPTX2 DAAM2 ADGRA1 RASGRF1 STAB2
HMHB1 BTG1 ZNF300 AIRE SPATS2L DEPDC7 CD63 TOM1L1 RAPSN PNPLA3 MAN2A1 CUZD1 EVC IGSF23 KNSTRN CERS6 RAB15 AZIN2 SKP2 VASH2 CHD3 TUBA1A CDC14A GPC2 AC013264.1
AJUBA PAPSS1 PIPOX PABPC5 H2BC11 CDK15 GNAT1 RFTN1P1 SSTR5 ABLIM3 GASK1B LRRC46 LAMA2 AGPS PCGF3 KLHL2 LMO3 TSC22D3 TRAM1L1 WDR5 RTKN PGD DYNC1I2 ADGRG5 SAMD5
CKAP2 MAP1A CD101 PPM1E LMO7 UHRF1 NCKAP5L TAS1R1 STK17B TUBB6 ATP2B1 ROS1 RP4-718P11.1 ALDH3B1 CLIC4 FERMT3 RSPH1 THSD1 BGLAP MYOD1 PLEKHG5 CDK18 CNN3 TDP1 STARD13
SPACA3 CH507-42P11.2 ARL4D PLXNA1 NAP1L1 IGLVI-63 TRIM9 ITGA10 COL5A2 CHRNG ESPNL B3GALT2 PRUNE2 MAP3K7 DDX27 SLC22A31 KNL1 ARHGAP11A ITGA6 ZNF367 RASA1 TM9SF3 AK5 CD109 SUSD5
TTC9 BCAS1 SEMA6B CDC42SE1 DERA PDE10A H2BC17 C10orf55 STMN1 PACSIN1 VPS37B MMP7 DYNC2I2 OLFML3 RP11-295K3.1 H2BC4 RP11-365D23.2 FGFR4 TBC1D16 CYSRT1 NOP56P2 CTNNB1 GNAZ POLR2B CYB5B
SPARC EGLN3 FAM218A HTR3E RXFP4 CHST3 SYTL2 GPM6B CCDC88A PPME1 PGBD5 CXCL13 RFTN1 ADAMTS7P3 VAX2 LCE3A CNTROB HOXC11 CIT TMEM183A TMT1B MOB1B ENO1P2 COMMD5 POR
M6PR TRIM16 ITGA7 AC093616.4 DNAJB11 AC007274.5 ALPL SOD2P1 GGH SOHLH2 TWIST1 NRXN2 RP11-253M7.3 TCEAL4 RP11-564D11.3 SOX11 PTGER2 CENPF ADAM10 CH17-140K24.5 PTPRU GRAMD2B TMEM123 DTX4 PTTG1IP
